nbaf complex
Homo sapiens, Harmonizome dataset COMPARTMENTS Text-mining Protein Localization Evidence Scores

A SWI/SNF-type complex that is found in post-mitotic neurons, and in human contains actin and proteins encoded by the ARID1A/BAF250A or ARID1B/BAF250B, SMARCD1/BAF60A, SMARCD3/BAF60C, SMARCA2/BRM/BAF190B, SMARCA4/BRG1/BAF190A, SMARCB1/BAF47, SMARCC1/BAF155, SMARCE1/BAF57, SMARCC2/BAF170, DPF1/BAF45B, DPF3/BAF45C, ACTL6B/BAF53B genes. The nBAF complex along with CREST plays a role regulating the activity of genes essential for dendrite growth. (Gene Ontology, GO_0071565)

Set type: cellular component
Association: protein-cellular component associations from automated text-mining of biomedical literature
Measurement: association by text-mining

Genes (8):
ACTL6B, ACTL6A, DPF1, PHF10, BANF1, REST, SMARCA2, SMARCA4
